RNA polymerase III general transcription initiation factor activity
Xenopus tropicalis, Gene Ontology annotations

A general transcription initiation factor activity that contributes to transcription start site selection and transcription initiation of genes transcribed by RNA polymerase III. Factors required for RNA polymerase III transcription initiation include TFIIIA, TFIIIB and TFIIIC. RNA polymerase III transcribes genes encoding short RNAs, including tRNAs, 5S rRNA, U6 snRNA, the short ncRNA component of RNases P, the mitochondrial RNA processing (MRP) RNA, the signal recognition particle SRP RNA, and in higher eukaryotes a number of micro and other small RNAs, though there is some variability across species as to whether a given small noncoding RNA is transcribed by RNA polymerase II or RNA polymerase III.

Identifier: GO:0000995
Synonyms: RNA polymerase III general initiation factor activity
Parent terms: is a general transcription initiation factor activity
Aspect: molecular function
Evidence codes: IBA biological aspect of ancestor; ISS sequence or structural similarity

Genes annotated directly (1):
- tbp (TATA-box binding protein): enables, ISS

Genes annotated directly: enables, IBA (4):
- dlx4 (distal-less homeobox 4)
- gtf3c1 (general transcription factor IIIC subunit 1)
- gtf3c2 (general transcription factor IIIC subunit 2)
- gtf3c5 (general transcription factor IIIC subunit 5)
